# BIOCARTA_RACC_PATHWAY

Organism: Homo sapiens
Source: MSigDB C2, Enrichment Map gene sets

Genes (11):
ADCY1 GNAS GUCY1A2 GUCY1B1 KCNQ2 KCNQ3 KCNQ5 TRPC3 TRPC4 TRPC5 TRPV4
